# CILOSTAMIDE

Organism: Homo sapiens
Source: DGIdb

Targets (4):
- CYP3A4 (cytochrome P450 family 3 subfamily A member 4): DTC
- HSD17B10 (hydroxysteroid 17-beta dehydrogenase 10): DTC
- PDE3A (phosphodiesterase 3A): inhibitor; GuideToPharmacology
- PDE3B (phosphodiesterase 3B): inhibitor; GuideToPharmacology
